# C3

Organism: Homo sapiens
Source: Harmonizome dataset DGIdb Drug Targets 2026
Set type: drug
Association: protein-drug associations by data aggregation and curation
Measurement: association by data aggregation

complement component 3. Complement component C3 plays a central role in the activation of complement system. Its activation is required for both classical and alternative complement activation pathways. A peptide (C3a) derived from the encoded protein has antimicrobial activity, so people with C3 deficiency are susceptible to bacterial infection. [provided by RefSeq, Nov 2014] (NCBI Entrez Gene Database, 718)

Genes (1):
- MCHR1 (melanin concentrating hormone receptor 1)

Link: https://dgidb.org/results?searchType=drug&searchTerms=C3
